Organism: Homo sapiens
Source: Enrichr library MAGMA Drugs and Diseases
Set type: genes mapped to variants associated with a trait
Resource: https://github.com/nybell/drugsets/tree/main/DATA/GENESETS

Genes (19):
- ABCB1 (ATP binding cassette subfamily B member 1)
- ADRA1A (adrenoceptor alpha 1A)
- ADRA1B (adrenoceptor alpha 1B)
- ADRB1 (adrenoceptor beta 1)
- ADRB2 (adrenoceptor beta 2)
- ADRB3 (adrenoceptor beta 3)
- BAX (BCL2 associated X, apoptosis regulator)
- BAZ2B (bromodomain adjacent to zinc finger domain 2B)
- CYP1A2 (cytochrome P450 family 1 subfamily A member 2)
- CYP2D6 (cytochrome P450 family 2 subfamily D member 6 (gene/pseudogene))
- DRD1 (dopamine receptor D1)
- GJA1 (gap junction protein alpha 1)
- GSR (glutathione-disulfide reductase)
- KDM4E (lysine demethylase 4E)
- LEP (leptin)
- NOS1 (nitric oxide synthase 1)
- RYR2 (ryanodine receptor 2)
- UGT1A1 (UDP glucuronosyltransferase family 1 member A1)
- XDH (xanthine dehydrogenase)

Gene list: Carvedilol
